microRNA set: negative regulation of sequestering of triglyceride (GO:0010891)
Species: Mus musculus
Database: miEAA, GO Annotations indirect mature

microRNAs (33):
mmu-miR-10a-5p, mmu-miR-10b-5p, mmu-miR-1194, mmu-miR-1195, mmu-miR-1199-5p, mmu-miR-124-3p, mmu-miR-128-3p, mmu-miR-129-5p, mmu-miR-139-5p, mmu-miR-146a-5p, mmu-miR-149-5p, mmu-miR-15a-5p, mmu-miR-1912-3p, mmu-miR-22-3p, mmu-miR-26a-5p, mmu-miR-27a-3p, mmu-miR-27a-5p, mmu-miR-27b-3p, mmu-miR-298-5p, mmu-miR-3064-3p, mmu-miR-3089-5p, mmu-miR-324-3p, mmu-miR-339-5p, mmu-miR-34a-5p, mmu-miR-425-5p,
mmu-miR-467b-5p, mmu-miR-467e-5p, mmu-miR-467h, mmu-miR-5135, mmu-miR-665-3p, mmu-miR-706, mmu-miR-709, mmu-miR-876-5p
